# autosomal dominant nonsyndromic deafness 67

Organism: Mus musculus
Source: Alliance of Genome Resources disease annotations
Evidence codes: IEA electronic annotation; TAS traceable author statement

An autosomal dominant nonsyndromic deafness that has material basis in mutation in the OSBPL2 gene on chromosome 20q13.

Associated genes (1):
- Osbpl2 (oxysterol binding protein-like 2): implicated via orthology, IEA based on OSBPL2 (Hsa) | implicated, TAS (Osbpl2<em1Cya>) PMID:35041619

Identifier: DOID:0110588
Synonyms: autosomal dominant deafness 67; AUTOSOMAL DOMINANT NONSYNDROMIC HEARING LOSS 67; DFNA67; OSBPL2-related condition
Parent terms: is a autosomal dominant nonsyndromic deafness
